Organism: Homo sapiens
Source: miEAA, miRBase Seed family mature

microRNAs (1):
- hsa-miR-548n

microRNA set: AAAAGUA
